# hemidesmosome

Organism: Mus musculus
Source: Gene Ontology annotations
Aspect: cellular component
Evidence codes: IBA biological aspect of ancestor; IDA direct assay; IEA electronic annotation; ISO sequence orthology; ISS sequence or structural similarity

A cell-substrate junction (attachment structure) found in epithelial cells that links intermediate filaments to extracellular matrices via transmembrane complexes. In vertebrates, hemidesmosomes mediate contact between the basal side of epithelial cells and the basal lamina. In C. elegans, hemidesmosomes connect epithelial cells to distinct extracellular matrices on both the apical and basal cell surfaces.

Genes annotated directly (11):
- Col17a1 (collagen, type XVII, alpha 1): is active in, IBA | located in, IDA PMID:8707838; IEA; ISO
- Itga6 (integrin alpha 6): located in, IDA (part of epidermis) PMID:22274697
- Actr3 (ARP3 actin-related protein 3): located in, ISO; IEA
- Itgb1 (integrin beta 1 (fibronectin receptor beta)): located in, ISO
- Lama3 (laminin, alpha 3): located in, ISO; IEA
- Eppk1 (epiplakin 1): located in, IEA; ISO
- Plec (plectin): is active in, IDA PMID:22144912; IBA | located in, ISS; IEA; ISO
- Itgb4 (integrin beta 4): located in, IDA PMID:21606200; IDA (part of epidermis) PMID:22274697; IEA; ISO
- Erbin (Erbb2 interacting protein): located in, IEA; ISO
- Arhgef40 (Rho guanine nucleotide exchange factor 40): located in, IEA
- Dst (dystonin): is active in, IBA | located in, IDA PMID:8707838; IDA PMID:7736575; IEA; ISO

Identifier: GO:0030056
Parent terms: is a cell-substrate junction
